GO term: rescue of stalled cytosolic ribosome
Species: Schizosaccharomyces pombe
Database: Gene Ontology annotations
Description: A process of cytosolic translational elongation that takes place when a cytosolic ribosome has stalled during translation, and results in freeing the ribosome from the stalled translation complex.
Identifier: GO:0072344
Parent terms: is a cytoplasmic translational elongation; is a ribosome disassembly
Child terms with annotated genes: CAT tailing (1)
Aspect: biological process
Evidence codes: IBA biological aspect of ancestor; IEA electronic annotation; ISO sequence orthology; ISS sequence or structural similarity; NAS non-traceable author statement; TAS traceable author statement

Genes annotated directly (6):
- dom34 (translation release factor eRF1 family protein): involved in, NAS PMID:20890290; IBA
- hbs1 (translation release factor complex GTPase subunit): involved in, NAS PMID:20890290; IBA
- hel2 (ubiquitin-protein ligase E3): involved in, IEA; IBA
- pth2 (aminoacyl-tRNA hydrolase): involved in, ISS PMID:41118763
- rqt4 (transcription coactivator Rqt4): involved in, NAS; IEA
- SPOM_SPBC15D4.13C (ASCC1 family protein): involved in, TAS PMID:32579943

Genes annotated directly: involved in, IBA (4):
- cpc2 (40S ribosomal protein RACK1)
- rqc2 (ribosome quality control complex subunit Rqc2)
- rqc1 (protein Rqc1)
- rkr1 (ubiquitin-protein ligase E3)

Genes annotated directly: involved in, ISO (4):
rqt2, rqt3, SPOM_SPAC2F3.16, SPOM_SPBC18H10.09

Complexes and other annotated entities (1):
- DOM34-HBS1 ribosome dissociation complex: involved in, NAS PMID:20890290
